Linoleoyl-CoA Desaturase
Homo sapiens, Enrichr library PhenGenI Association 2021

Set type: genes mapped to variants associated with a trait
Resource: https://www.ncbi.nlm.nih.gov/gap/phegeni

Genes (9):
- MAST4 (microtubule associated serine/threonine kinase family member 4)
- KCNK13 (potassium two pore domain channel subfamily K member 13)
- GRAMD1B (GRAM domain containing 1B)
- RNU7-88P (RNA, U7 small nuclear 88 pseudogene)
- NR3C1 (nuclear receptor subfamily 3 group C member 1)
- DUSP5P2 (dual specificity phosphatase 5 pseudogene 2)
- FADS1 (fatty acid desaturase 1)
- LHFPL4 (LHFPL tetraspan subfamily member 4)
- DIAPH3 (diaphanous related formin 3)
